Organism: Rattus norvegicus
Source: miEAA, miRBase Chromosomes mature

microRNAs (62):
- rno-miR-103-1-5p
- rno-miR-103-3p
- rno-miR-10a-3p
- rno-miR-10a-5p
- rno-miR-132-3p
- rno-miR-132-5p
- rno-miR-142-3p
- rno-miR-142-5p
- rno-miR-144-3p
- rno-miR-144-5p
- rno-miR-146a-3p
- rno-miR-146a-5p
- rno-miR-152-3p
- rno-miR-152-5p
- rno-miR-193a-3p
- rno-miR-193a-5p
- rno-miR-195-3p
- rno-miR-195-5p
- rno-miR-196c-3p
- rno-miR-196c-5p
- rno-miR-21-3p
- rno-miR-21-5p
- rno-miR-212-3p
- rno-miR-212-5p
- rno-miR-218a-2-3p
- rno-miR-218a-5p
- rno-miR-22-3p
- rno-miR-22-5p
- rno-miR-297
- rno-miR-301a-3p
- rno-miR-301a-5p
- rno-miR-3064-3p
- rno-miR-3064-5p
- rno-miR-3065-3p
- rno-miR-3065-5p
- rno-miR-324-3p
- rno-miR-324-5p
- rno-miR-336-3p
- rno-miR-336-5p
- rno-miR-338-3p
- rno-miR-338-5p
- rno-miR-340-3p
- rno-miR-340-5p
- rno-miR-3547
- rno-miR-3549
- rno-miR-3562
- rno-miR-3568
- rno-miR-3577
- rno-miR-3594-3p
- rno-miR-3594-5p
- rno-miR-365-3p
- rno-miR-365-5p
- rno-miR-423-3p
- rno-miR-423-5p
- rno-miR-451-3p
- rno-miR-451-5p
- rno-miR-484
- rno-miR-497-3p
- rno-miR-497-5p
- rno-miR-632
- rno-miR-6326
- rno-miR-6327

microRNA set: Chromosome 10
